Organism: Homo sapiens
Source: Human Protein Atlas

Genes (564):
- A4GNT: (cell type enriched, 50.8 nCPM)
- ABCC3: (cell type enhanced, 490.2 nCPM)
- AC004556.3: (cell type enhanced, 44.2 nCPM)
- ACAT1: (cell type enhanced, 484.4 nCPM)
- ACER2: (cell type enhanced, 748.9 nCPM)
- ADA: (cell type enhanced, 212.1 nCPM)
- ADAMTS15: (cell type enhanced, 60.1 nCPM)
- ADM2 (adrenomedullin 2): (cell type enhanced, 12.0 nCPM)
- ADTRP: (cell type enhanced, 166.3 nCPM)
- AGR2: (cell type enhanced, 3724.5 nCPM)
- AK3 (adenylate kinase 3): (cell type enhanced, 590.5 nCPM)
- AKR1B10: (group enriched, 853.4 nCPM)
- AKR1C3: (cell type enhanced, 432.1 nCPM)
- AKR7A3: (group enriched, 1424.9 nCPM)
- AKR7L: (group enriched, 18.5 nCPM)
- ALDH1A1: (cell type enhanced, 2970.1 nCPM)
- ALDH6A1: (cell type enhanced, 213.9 nCPM)
- AMELY: (cell type enhanced, 1.8 nCPM)
- AMTN: (cell type enhanced, 22.5 nCPM)
- ANAPC13: (cell type enhanced, 279.3 nCPM)
- ANKRD22: (cell type enhanced, 234.4 nCPM)
- ANKRD36C: (cell type enhanced, 1110.4 nCPM)
- ANKRD39: (cell type enhanced, 13.1 nCPM)
- ANO7: (cell type enhanced, 84.6 nCPM)
- ANXA10 (annexin A10): (cell type enriched, 1700.9 nCPM)
- APOBEC2: (group enriched, 166.2 nCPM)
- APOBEC3D: (cell type enhanced, 5.3 nCPM)
- APOL1: (cell type enhanced, 326.6 nCPM)
- APOL2: (cell type enhanced, 158.7 nCPM)
- ARHGAP11B: (cell type enhanced, 1.1 nCPM)
- ARHGDIG: (group enriched, 52.4 nCPM)
- ARL14: (cell type enhanced, 261.5 nCPM)
- ARL14EPL: (cell type enhanced, 7.1 nCPM)
- ARPC1A: (cell type enhanced, 99.0 nCPM)
- ARRDC4: (cell type enhanced, 132.6 nCPM)
- ASAH2: (cell type enhanced, 28.3 nCPM)
- ASB11: (cell type enhanced, 26.5 nCPM)
- ASPHD2: (cell type enhanced, 36.9 nCPM)
- ASPRV1 (aspartic peptidase retroviral like 1): (cell type enhanced, 1.2 nCPM)
- ATP1B1: (cell type enhanced, 3521.7 nCPM)
- ATP2A3: (cell type enhanced, 350.4 nCPM)
- ATP4A: (cell type enriched, 4248.3 nCPM)
- ATP4B: (cell type enriched, 7052.1 nCPM)
- ATP5F1C: (cell type enhanced, 1350.7 nCPM)
- ATP5F1D: (cell type enhanced, 1729.0 nCPM)
- ATP5F1E: (cell type enhanced, 7423.4 nCPM)
- ATP5MC1: (cell type enhanced, 1624.7 nCPM)
- ATP5MC3: (cell type enhanced, 3390.8 nCPM)
- ATP5ME (ATP synthase membrane subunit e): (cell type enhanced, 4661.9 nCPM)
- ATP5MG: (cell type enhanced, 2796.8 nCPM)
- ATP5MJ: (cell type enhanced, 2367.2 nCPM)
- ATP5MK: (cell type enhanced, 6412.2 nCPM)
- ATP5PB: (cell type enhanced, 899.9 nCPM)
- ATP5PF: (cell type enhanced, 2635.9 nCPM)
- ATP5PO: (cell type enhanced, 1591.1 nCPM)
- B3GAT1: (cell type enhanced, 45.9 nCPM)
- B3GNT3: (cell type enhanced, 110.1 nCPM)
- B4GALNT3: (cell type enhanced, 977.2 nCPM)
- BAIAP2L1: (cell type enhanced, 734.9 nCPM)
- BCAS1: (group enriched, 1033.2 nCPM)
- BEX5: (cell type enhanced, 133.2 nCPM)
- BHLHA15: (cell type enhanced, 32.8 nCPM)
- BOLA3: (cell type enhanced, 475.6 nCPM)
- BORCS7: (group enriched, 19.4 nCPM)
- BPIFB4: (cell type enhanced, 5.1 nCPM)
- BSX: (cell type enhanced, 1.0 nCPM)
- BTNL8: (group enriched, 163.2 nCPM)
- C11orf98: (cell type enhanced, 8.8 nCPM)
- C16orf89 (chromosome 16 open reading frame 89): (cell type enhanced, 140.9 nCPM)
- C18orf32: (cell type enhanced, 312.9 nCPM)
- C1orf115: (cell type enhanced, 120.2 nCPM)
- C6orf58: (group enriched, 425.5 nCPM)
- C8orf82: (cell type enhanced, 10.6 nCPM)
- C9orf152: (cell type enhanced, 139.7 nCPM)
- CA2: (cell type enhanced, 3491.7 nCPM)
- CA9: (group enriched, 287.2 nCPM)
- CAPN5: (cell type enhanced, 155.5 nCPM)
- CAPN8: (cell type enriched, 1721.3 nCPM)
- CAPN9: (group enriched, 239.3 nCPM)
- CASP7 (caspase 7): (cell type enhanced, 134.8 nCPM)
- CBLIF: (cell type enriched, 6426.3 nCPM)
- CCKAR: (cell type enriched, 31.7 nCPM)
- CCKBR: (group enriched, 83.1 nCPM)
- CDC50B: (cell type enhanced, 132.6 nCPM)
- CDK5RAP3: (cell type enhanced, 74.6 nCPM)
- CEACAM5: (group enriched, 51.2 nCPM)
- CHIA: (cell type enriched, 740.4 nCPM)
- CHP1: (cell type enhanced, 823.8 nCPM)
- CHURC1: (cell type enhanced, 274.0 nCPM)
- CIAO2A: (cell type enhanced, 247.5 nCPM)
- CISD3: (cell type enhanced, 116.7 nCPM)
- CIST1 (colon, intestine and stomach enriched 1): (cell type enhanced, 140.1 nCPM)
- CKB: (cell type enhanced, 5522.9 nCPM)
- CLDN18: (group enriched, 2380.6 nCPM)
- CLIC6: (group enriched, 1433.8 nCPM)
- CMC2: (cell type enhanced, 88.4 nCPM)
- CMC4: (cell type enhanced, 19.4 nCPM)
- CMPK2: (cell type enhanced, 31.3 nCPM)
- CNTD1: (cell type enhanced, 111.4 nCPM)
- COA3 (cytochrome c oxidase assembly factor 3): (cell type enhanced, 654.1 nCPM)
- COL2A1: (cell type enhanced, 127.3 nCPM)
- COMMD6: (cell type enhanced, 1734.3 nCPM)
- COX14: (cell type enriched, 267.0 nCPM)
- COX16: (cell type enhanced, 146.7 nCPM)
- COX17: (cell type enhanced, 1166.8 nCPM)
- COX4I1 (cytochrome c oxidase subunit 4I1): (cell type enhanced, 4069.7 nCPM)
- COX5A: (cell type enhanced, 1967.7 nCPM)
- COX5B: (cell type enhanced, 3679.0 nCPM)
- COX6A1: (cell type enhanced, 910.5 nCPM)
- COX6B1: (cell type enhanced, 3587.1 nCPM)
- COX6C: (cell type enhanced, 5086.2 nCPM)
- COX7A2: (cell type enhanced, 7363.3 nCPM)
- COX7B: (cell type enhanced, 4891.8 nCPM)
- COX7C: (cell type enhanced, 7697.4 nCPM)
- COX8A: (cell type enriched, 1695.4 nCPM)
- COXFA4: (cell type enhanced, 7487.1 nCPM)
- CPT1B: (cell type enhanced, 14.8 nCPM)
- CREB3L4: (cell type enhanced, 73.2 nCPM)
- CTNND1: (cell type enhanced, 138.5 nCPM)
- CTSE: (group enriched, 1602.4 nCPM)
- CXCL17: (cell type enhanced, 1910.0 nCPM)
- CXCL5: (cell type enhanced, 67.9 nCPM)
- CYB561D2: (cell type enhanced, 1.1 nCPM)
- CYB5R5: (cell type enhanced, 4.4 nCPM)
- CYCS: (cell type enhanced, 2034.9 nCPM)
- CYP2C18: (cell type enhanced, 14.9 nCPM)
- CYP2C19: (cell type enhanced, 18.4 nCPM)
- CYP2S1: (cell type enhanced, 232.1 nCPM)
- CYP3A5: (cell type enhanced, 1066.6 nCPM)
- CYP4F12: (cell type enhanced, 84.9 nCPM)
- CYSTM1: (cell type enhanced, 5545.9 nCPM)
- DAZ1: (cell type enhanced, 1.1 nCPM)
- DBT: (cell type enhanced, 141.4 nCPM)
- DDT: (cell type enhanced, 979.4 nCPM)
- DDX60: (cell type enriched, 404.9 nCPM)
- DEFB4A: (group enriched, 67.9 nCPM)
- DIAPH3: (cell type enhanced, 281.1 nCPM)
- DLD: (cell type enhanced, 399.5 nCPM)
- DNAH8: (cell type enhanced, 29.9 nCPM)
- DNAJC25-GNG10: (cell type enhanced, 10.6 nCPM)
- DQX1 (DEAQ-box RNA dependent ATPase 1): (cell type enhanced, 20.0 nCPM)
- DRD5: (cell type enhanced, 1.8 nCPM)
- DSG2: (cell type enhanced, 389.2 nCPM)
- DUOX2: (group enriched, 1151.8 nCPM)
- DUOXA2 (dual oxidase maturation factor 2): (cell type enhanced, 402.5 nCPM)
- DUS4L-BCAP29 (DUS4L-BCAP29 readthrough): (cell type enhanced, 1.1 nCPM)
- DUSP19: (cell type enhanced, 109.6 nCPM)
- DUSP4: (cell type enhanced, 335.9 nCPM)
- EBP: (cell type enhanced, 12.4 nCPM)
- EEIG1: (cell type enhanced, 440.3 nCPM)
- EFNA4-EFNA3: (cell type enhanced, 1.6 nCPM)
- EIF4EBP3: (cell type enhanced, 38.9 nCPM)
- ELL3: (cell type enhanced, 1.8 nCPM)
- ELOVL6: (cell type enhanced, 277.7 nCPM)
- ENC1: (cell type enhanced, 141.4 nCPM)
- ENSG00000251569: (cell type enhanced, 5.3 nCPM)
- ENSG00000258529: (cell type enhanced, 1.8 nCPM)
- ENSG00000260342: (cell type enhanced, 20.2 nCPM)
- ENSG00000260836: (cell type enhanced, 1.8 nCPM)
- ENSG00000260914: (cell type enhanced, 1.8 nCPM)
- ENSG00000265303: (cell type enhanced, 1.0 nCPM)
- ENSG00000267173: (cell type enhanced, 4.4 nCPM)
- ENSG00000267261: (cell type enhanced, 21.2 nCPM)
- ENSG00000267881: (group enriched, 141.8 nCPM)
- ENSG00000273047: (cell type enhanced, 13.1 nCPM)
- ENSG00000273155: (cell type enhanced, 2.2 nCPM)
- ENSG00000285526: (cell type enhanced, 2.2 nCPM)
- ENSG00000285625: (cell type enhanced, 2.2 nCPM)
- ENSG00000288053: (cell type enhanced, 1.1 nCPM)
- EPHB3: (cell type enhanced, 106.5 nCPM)
- EPN3: (cell type enhanced, 63.6 nCPM)
- ERN2: (cell type enhanced, 164.5 nCPM)
- ETNK1: (cell type enhanced, 671.1 nCPM)
- F2RL1: (cell type enhanced, 141.7 nCPM)
- FA2H: (cell type enhanced, 556.4 nCPM)
- FAM177B: (cell type enhanced, 266.6 nCPM)
- FBLIM1: (cell type enhanced, 228.4 nCPM)
- FBP2: (cell type enhanced, 68.8 nCPM)
- FER1L6: (group enriched, 1012.8 nCPM)
- FKBP1C: (cell type enhanced, 1.8 nCPM)
- FMOD: (cell type enhanced, 168.2 nCPM)
- FOXA1: (cell type enhanced, 159.1 nCPM)
- FOXA2: (cell type enhanced, 103.1 nCPM)
- FOXA3: (cell type enhanced, 92.2 nCPM)
- FOXQ1: (cell type enhanced, 456.5 nCPM)
- FRMD1: (group enriched, 148.5 nCPM)
- FSIP2: (cell type enhanced, 172.9 nCPM)
- FUNDC1: (cell type enhanced, 192.7 nCPM)
- FUT1: (cell type enhanced, 51.3 nCPM)
- FUT9: (cell type enhanced, 1469.9 nCPM)
- FXN: (cell type enhanced, 10.6 nCPM)
- FXYD4: (group enriched, 134.4 nCPM)
- FZD8: (cell type enhanced, 37.1 nCPM)
- GABARAP: (cell type enhanced, 371.3 nCPM)
- GALNT12: (cell type enhanced, 131.1 nCPM)
- GALNT5: (cell type enhanced, 146.9 nCPM)
- GALNT6: (cell type enhanced, 327.6 nCPM)
- GALP: (cell type enhanced, 1.8 nCPM)
- GATA4: (cell type enhanced, 16.4 nCPM)
- GATA5: (cell type enhanced, 28.4 nCPM)
- GATA6: (cell type enhanced, 297.0 nCPM)
- GCNT1: (cell type enhanced, 477.5 nCPM)
- GCNT4: (cell type enhanced, 114.0 nCPM)
- GCSH: (cell type enhanced, 8.7 nCPM)
- GFUS: (cell type enhanced, 131.0 nCPM)
- GHITM: (group enriched, 1085.5 nCPM)
- GIPR: (cell type enhanced, 94.6 nCPM)
- GKN1 (gastrokine 1): (cell type enriched, 48851.1 nCPM)
- GKN2: (cell type enriched, 8392.2 nCPM)
- GLOD4 (glyoxalase domain containing 4): (cell type enriched, 809.7 nCPM)
- GLUL: (group enriched, 4469.2 nCPM)
- GMDS: (cell type enhanced, 1792.9 nCPM)
- GNG5: (cell type enhanced, 385.4 nCPM)
- GNRH2: (cell type enhanced, 10.9 nCPM)
- GOLM1 (golgi membrane protein 1): (cell type enhanced, 749.5 nCPM)
- GPER1: (cell type enhanced, 32.8 nCPM)
- GPHB5: (cell type enhanced, 1.0 nCPM)
- GPR142: (cell type enhanced, 1.0 nCPM)
- GPR150: (cell type enhanced, 6.6 nCPM)
- GPR155: (cell type enhanced, 606.4 nCPM)
- GPR35: (cell type enhanced, 47.5 nCPM)
- GPRC5C: (cell type enhanced, 222.8 nCPM)
- GSC: (cell type enhanced, 4.4 nCPM)
- GSDMB: (cell type enhanced, 146.5 nCPM)
- GSTA1: (cell type enhanced, 914.0 nCPM)
- H3-7: (cell type enhanced, 2.0 nCPM)
- HIGD1A: (cell type enhanced, 63.6 nCPM)
- HIGD2A: (cell type enhanced, 104.3 nCPM)
- HINT2: (cell type enhanced, 37.1 nCPM)
- HPGD: (cell type enhanced, 1121.8 nCPM)
- HRH2: (cell type enhanced, 160.9 nCPM)
- HTR1B: (cell type enhanced, 2.7 nCPM)
- HTR1E: (cell type enhanced, 66.6 nCPM)
- IDH2: (cell type enhanced, 1126.2 nCPM)
- IER3IP1: (cell type enhanced, 49.1 nCPM)
- IGFBP2: (cell type enhanced, 1631.8 nCPM)
- IGHV1-24 (immunoglobulin heavy variable 1-24): (cell type enhanced, 1.8 nCPM)
- IGHV1-46: (group enriched, 4.4 nCPM)
- IGHV1-58: (group enriched, 1.1 nCPM)
- IGHV1-69: (cell type enriched, 1.8 nCPM)
- IGHV2-5: (group enriched, 8.8 nCPM)
- IGHV3-11: (group enriched, 3.3 nCPM)
- IGHV3-64D: (group enriched, 1.8 nCPM)
- IGHV3OR16-13: (cell type enhanced, 1.1 nCPM)
- IGHV4-34: (group enriched, 7.6 nCPM)
- IGHV4-39: (group enriched, 8.7 nCPM)
- IGHV4-59: (group enriched, 16.4 nCPM)
- IGHV4-61: (group enriched, 1.6 nCPM)
- IGHV7-81: (group enriched, 1.1 nCPM)
- IGKV1-16: (group enriched, 2.2 nCPM)
- IGKV1-17: (group enriched, 3.5 nCPM)
- IGKV1-27: (group enriched, 3.5 nCPM)
- IGKV1-9: (group enriched, 10.9 nCPM)
- IGKV1D-16: (group enriched, 1.1 nCPM)
- IGKV3-11: (group enriched, 6.6 nCPM)
- IGKV3D-20: (group enriched, 4.4 nCPM)
- IGKV6-21: (group enriched, 2.2 nCPM)
- IGLC7 (immunoglobulin lambda constant 7): (group enriched, 225.7 nCPM)
- IGLV1-36 (immunoglobulin lambda variable 1-36): (cell type enhanced, 1.8 nCPM)
- IGLV1-40: (group enriched, 5.5 nCPM)
- IGLV1-44: (group enriched, 13.1 nCPM)
- IGLV1-51: (group enriched, 2.2 nCPM)
- IGLV2-11: (group enriched, 13.1 nCPM)
- IGLV3-10: (group enriched, 6.6 nCPM)
- IGLV3-16: (cell type enhanced, 1.1 nCPM)
- IGLV3-19 (immunoglobulin lambda variable 3-19): (group enriched, 21.8 nCPM)
- IGLV3-25: (group enriched, 12.0 nCPM)
- IGLV4-69: (group enriched, 9.8 nCPM)
- IGLV7-43: (cell type enhanced, 1.1 nCPM)
- IGSF9: (cell type enhanced, 80.7 nCPM)
- IL17RE (interleukin 17 receptor E): (cell type enhanced, 83.8 nCPM)
- IL17REL: (cell type enhanced, 23.0 nCPM)
- IL33: (cell type enhanced, 128.4 nCPM)
- IL37: (cell type enhanced, 1.1 nCPM)
- INF2: (cell type enhanced, 200.6 nCPM)
- INO80C: (cell type enhanced, 28.4 nCPM)
- INTS13: (cell type enhanced, 95.5 nCPM)
- ITPR3: (cell type enhanced, 220.8 nCPM)
- JMJD7-PLA2G4B: (cell type enhanced, 3.3 nCPM)
- JTB: (cell type enhanced, 208.6 nCPM)
- KAZALD1: (group enriched, 54.9 nCPM)
- KCNE2 (potassium voltage-gated channel subfamily E regulatory subunit 2): (cell type enriched, 2376.1 nCPM)
- KCNE3: (cell type enhanced, 86.4 nCPM)
- KCNE4: (cell type enhanced, 88.5 nCPM)
- KCNK1 (potassium two pore domain channel subfamily K member 1): (cell type enhanced, 553.2 nCPM)
- KCTD14: (cell type enhanced, 26.8 nCPM)
- KGD4: (cell type enhanced, 378.3 nCPM)
- KIAA1191: (cell type enhanced, 325.3 nCPM)
- KLHDC7A: (cell type enhanced, 15.8 nCPM)
- KRTCAP2: (cell type enhanced, 286.1 nCPM)
- LDHB: (cell type enriched, 1143.8 nCPM)
- LDHD: (cell type enhanced, 58.3 nCPM)
- LEPR (leptin receptor): (cell type enhanced, 252.3 nCPM)
- LGALS9: (cell type enhanced, 157.9 nCPM)
- LGALS9B (galectin 9B): (group enriched, 220.2 nCPM)
- LGSN: (cell type enhanced, 12.4 nCPM)
- LHFPL7: (cell type enhanced, 17.7 nCPM)
- LIFR: (cell type enhanced, 606.4 nCPM)
- LIN37: (cell type enhanced, 1.0 nCPM)
- LINGO1: (cell type enhanced, 346.1 nCPM)
- LIPF: (cell type enriched, 139374.4 nCPM)
- LIPH: (cell type enhanced, 1572.1 nCPM)
- LIPM: (cell type enhanced, 1.1 nCPM)
- LOC114841035: (cell type enhanced, 10.6 nCPM)
- LPCAT4: (cell type enhanced, 240.6 nCPM)
- LRRC17: (cell type enhanced, 146.3 nCPM)
- LRRC31: (cell type enhanced, 52.4 nCPM)
- LY6G5C: (cell type enhanced, 5.3 nCPM)
- LYPD6B: (cell type enhanced, 665.4 nCPM)
- LYSET: (cell type enhanced, 2.2 nCPM)
- LYZ: (cell type enhanced, 10561.1 nCPM)
- MAP3K21: (cell type enhanced, 145.0 nCPM)
- MAP7D2 (MAP7 domain containing 2): (cell type enhanced, 120.3 nCPM)
- MATCAP2: (cell type enhanced, 104.8 nCPM)
- MC1R: (cell type enhanced, 3.4 nCPM)
- MDH1: (cell type enhanced, 1030.7 nCPM)
- MIA (MIA SH3 domain containing): (cell type enhanced, 148.8 nCPM)
- MICALL1 (MICAL like 1): (cell type enhanced, 93.7 nCPM)
- MICALL2 (MICAL like 2): (cell type enhanced, 180.0 nCPM)
- MICOS10: (cell type enhanced, 878.6 nCPM)
- MISP3: (cell type enhanced, 24.0 nCPM)
- MKKS: (cell type enhanced, 113.1 nCPM)
- MLPH: (cell type enhanced, 508.4 nCPM)
- MMEL1: (cell type enhanced, 20.7 nCPM)
- MPC1: (cell type enhanced, 1069.6 nCPM)
- MRPL12: (cell type enhanced, 70.7 nCPM)
- MRPL33: (cell type enhanced, 779.6 nCPM)
- MRPL35: (cell type enhanced, 145.0 nCPM)
- MRPL41: (cell type enhanced, 1028.9 nCPM)
- MRPL46: (cell type enhanced, 35.4 nCPM)
- MRPL50: (cell type enhanced, 210.4 nCPM)
- MRPL53: (cell type enhanced, 33.6 nCPM)
- MRPS17: (cell type enhanced, 26.5 nCPM)
- MRPS24: (cell type enhanced, 17.7 nCPM)
- MST1R: (cell type enhanced, 110.4 nCPM)
- MT1E (metallothionein 1E): (cell type enhanced, 6249.8 nCPM)
- MT1F: (cell type enhanced, 2657.0 nCPM)
- MT1G: (cell type enhanced, 24750.3 nCPM)
- MT1HL1: (cell type enhanced, 1.8 nCPM)
- MT1M: (cell type enhanced, 1459.0 nCPM)
- MT1X: (cell type enhanced, 7302.6 nCPM)
- MTFP1: (cell type enhanced, 72.5 nCPM)
- MUC1: (cell type enhanced, 271.9 nCPM)
- MUC5AC: (group enriched, 85.5 nCPM)
- MUC6: (cell type enhanced, 37.6 nCPM)
- MUCL3: (cell type enriched, 28.6 nCPM)
- MYMX: (cell type enhanced, 5.3 nCPM)
- MYRF: (cell type enhanced, 150.5 nCPM)
- NANOG: (group enriched, 2.7 nCPM)
- NBPF12: (cell type enriched, 564.6 nCPM)
- NDUFA1: (cell type enhanced, 2681.9 nCPM)
- NDUFA13: (cell type enhanced, 963.5 nCPM)
- NDUFA3: (cell type enhanced, 1214.5 nCPM)
- NDUFA5: (cell type enhanced, 1025.4 nCPM)
- NDUFA6: (cell type enhanced, 636.4 nCPM)
- NDUFA7: (group enriched, 12.4 nCPM)
- NDUFB1: (cell type enhanced, 2816.3 nCPM)
- NDUFB3: (cell type enhanced, 739.0 nCPM)
- NDUFB5: (cell type enhanced, 61.9 nCPM)
- NDUFS3: (cell type enhanced, 343.0 nCPM)
- NDUFS8: (cell type enhanced, 792.0 nCPM)
- NDUFV2: (cell type enhanced, 244.0 nCPM)
- NEDD8: (cell type enhanced, 182.1 nCPM)
- NHERF4: (cell type enhanced, 39.4 nCPM)
- NKX6-2 (NK6 homeobox 2): (group enriched, 100.9 nCPM)
- NKX6-3: (cell type enhanced, 1.2 nCPM)
- NMS: (cell type enhanced, 1.0 nCPM)
- NMUR2: (group enriched, 20.9 nCPM)
- NOTO: (cell type enhanced, 1.1 nCPM)
- NPAS1: (cell type enhanced, 44.8 nCPM)
- NPDC1: (cell type enhanced, 103.7 nCPM)
- NPSR1: (cell type enhanced, 44.3 nCPM)
- NQO1: (cell type enhanced, 711.0 nCPM)
- NR0B2: (cell type enhanced, 63.6 nCPM)
- NR2F2 (nuclear receptor subfamily 2 group F member 2): (cell type enhanced, 412.8 nCPM)
- NUPR1: (cell type enhanced, 65.5 nCPM)
- OASL: (cell type enhanced, 201.5 nCPM)
- ODAM: (cell type enhanced, 251.0 nCPM)
- OMA1: (cell type enhanced, 15.9 nCPM)
- OOEP: (cell type enhanced, 1527.5 nCPM)
- OR10H5: (cell type enhanced, 1.1 nCPM)
- OR11G2: (cell type enhanced, 1.1 nCPM)
- OR11H4: (cell type enhanced, 1.1 nCPM)
- OR2AJ1: (group enriched, 1.8 nCPM)
- OR51D1: (cell type enhanced, 1.1 nCPM)
- OR6C2 (olfactory receptor family 6 subfamily C member 2): (cell type enhanced, 1.8 nCPM)
- OSBPL7: (cell type enhanced, 151.6 nCPM)
- PAM16: (cell type enhanced, 31.8 nCPM)
- PAQR8 (progestin and adipoQ receptor family member 8): (cell type enhanced, 1.6 nCPM)
- PBLD: (cell type enhanced, 178.6 nCPM)
- PDE4C (phosphodiesterase 4C): (cell type enhanced, 10.2 nCPM)
- PDIA2: (group enriched, 579.9 nCPM)
- PDILT: (group enriched, 69.9 nCPM)
- PDX1: (cell type enhanced, 5.7 nCPM)
- PELO: (group enriched, 2.2 nCPM)
- PET100: (cell type enhanced, 431.4 nCPM)
- PEX7: (cell type enhanced, 164.4 nCPM)
- PGA3 (pepsinogen A3): (cell type enriched, 2959.5 nCPM)
- PGA4: (cell type enriched, 86.3 nCPM)
- PGA5: (cell type enriched, 53221.2 nCPM)
- PGC: (cell type enriched, 125641.8 nCPM)
- PHETA1 (PH domain containing endocytic trafficking adaptor 1): (cell type enhanced, 43.7 nCPM)
- PIK3C2G: (cell type enhanced, 1152.1 nCPM)
- PIP4K2C: (cell type enhanced, 94.9 nCPM)
- PLA2G10: (cell type enhanced, 89.6 nCPM)
- PLAAT2: (cell type enhanced, 124.2 nCPM)
- PLCD3: (cell type enhanced, 97.6 nCPM)
- PLCXD1: (cell type enhanced, 110.2 nCPM)
- PLCXD2: (cell type enhanced, 155.6 nCPM)
- PLSCR5: (cell type enhanced, 1.5 nCPM)
- PMF1: (group enriched, 9.8 nCPM)
- PNPLA1: (group enriched, 38.9 nCPM)
- POLD4: (cell type enhanced, 194.5 nCPM)
- POLR2J3: (cell type enhanced, 1.8 nCPM)
- POTEA: (cell type enhanced, 1.8 nCPM)
- POU5F1B: (cell type enhanced, 1.8 nCPM)
- PPCS: (cell type enhanced, 374.8 nCPM)
- PRDX2: (group enriched, 624.1 nCPM)
- PRDX3: (cell type enhanced, 611.7 nCPM)
- PRR15L: (cell type enhanced, 132.6 nCPM)
- PRRT1B: (cell type enhanced, 8.8 nCPM)
- PRSS12: (cell type enhanced, 173.7 nCPM)
- PRSS16: (cell type enhanced, 41.5 nCPM)
- PSAPL1: (cell type enriched, 543.0 nCPM)
- PSCA: (group enriched, 10610.9 nCPM)
- PSMD9: (cell type enhanced, 38.2 nCPM)
- PTH: (cell type enhanced, 8.8 nCPM)
- PTPRH: (cell type enhanced, 78.5 nCPM)
- PTPRR (protein tyrosine phosphatase receptor type R): (cell type enhanced, 163.5 nCPM)
- PXMP2: (group enriched, 130.8 nCPM)
- RAB11FIP2: (cell type enhanced, 327.1 nCPM)
- RAB27B: (cell type enhanced, 566.9 nCPM)
- RAB4A (RAB4A, member RAS oncogene family): (cell type enhanced, 592.2 nCPM)
- RAP1GAP: (cell type enhanced, 136.1 nCPM)
- RASEF: (cell type enhanced, 1189.5 nCPM)
- RASSF6: (cell type enhanced, 422.4 nCPM)
- RECQL5: (cell type enhanced, 88.1 nCPM)
- RELL1: (cell type enhanced, 449.0 nCPM)
- RFLNA: (cell type enhanced, 165.2 nCPM)
- RGMB: (cell type enhanced, 150.3 nCPM)
- RHPN2 (rhophilin Rho GTPase binding protein 2): (cell type enhanced, 503.0 nCPM)
- RNASE1: (group enriched, 1836.7 nCPM)
- RNASE4: (cell type enhanced, 122.3 nCPM)
- RNASEK-C17orf49: (cell type enhanced, 6.6 nCPM)
- RNF103-CHMP3: (cell type enhanced, 73.8 nCPM)
- RNF128: (cell type enhanced, 208.4 nCPM)
- RPL17 (ribosomal protein L17): (cell type enhanced, 873.6 nCPM)
- RPL39: (cell type enhanced, 4017.7 nCPM)
- RPL41: (cell type enhanced, 10053.4 nCPM)
- RPP21: (cell type enhanced, 39.3 nCPM)
- RPS17: (cell type enhanced, 3360.2 nCPM)
- RSAD2: (cell type enhanced, 93.8 nCPM)
- S100P: (cell type enhanced, 4417.9 nCPM)
- SACK1E: (cell type enhanced, 252.7 nCPM)
- SAMD13: (cell type enhanced, 51.3 nCPM)
- SCN10A (sodium voltage-gated channel alpha subunit 10): (cell type enhanced, 2.1 nCPM)
- SDHC: (cell type enhanced, 403.1 nCPM)
- SECTM1: (cell type enhanced, 51.7 nCPM)
- SERPINA4: (group enriched, 7.1 nCPM)
- SGSM3: (cell type enhanced, 142.9 nCPM)
- SH3YL1: (cell type enhanced, 512.7 nCPM)
- SHH: (cell type enhanced, 41.6 nCPM)
- SIGLEC15: (cell type enhanced, 12.4 nCPM)
- SIM2: (cell type enhanced, 79.8 nCPM)
- SLC10A5: (cell type enhanced, 10.6 nCPM)
- SLC12A2: (cell type enhanced, 1033.7 nCPM)
- SLC22A23: (cell type enhanced, 612.4 nCPM)
- SLC25A4: (cell type enhanced, 671.8 nCPM)
- SLC25A5: (cell type enhanced, 3995.5 nCPM)
- SLC26A9: (cell type enhanced, 90.2 nCPM)
- SLC27A4: (cell type enhanced, 392.4 nCPM)
- SLC28A2: (cell type enhanced, 135.9 nCPM)
- SLC4A2: (group enriched, 169.7 nCPM)
- SLC5A5: (group enriched, 851.9 nCPM)
- SLC60A1: (group enriched, 917.5 nCPM)
- SLC7A11: (cell type enhanced, 335.6 nCPM)
- SLC9A1: (cell type enhanced, 376.8 nCPM)
- SLC9A2: (cell type enhanced, 191.7 nCPM)
- SLC9A4: (group enriched, 170.1 nCPM)
- SMIM11 (small integral membrane protein 11): (cell type enhanced, 1.8 nCPM)
- SMIM22: (cell type enhanced, 1107.7 nCPM)
- SMIM26: (cell type enhanced, 440.2 nCPM)
- SMIM30: (cell type enhanced, 281.1 nCPM)
- SMIM38: (cell type enhanced, 1.8 nCPM)
- SMIM44 (small integral membrane protein 44): (cell type enhanced, 4.3 nCPM)
- SMYD2: (cell type enhanced, 226.3 nCPM)
- SOWAHA: (cell type enhanced, 42.4 nCPM)
- SOX2: (cell type enhanced, 1.1 nCPM)
- SOX21: (cell type enhanced, 102.0 nCPM)
- SOX9: (cell type enhanced, 336.9 nCPM)
- SP5: (cell type enhanced, 12.0 nCPM)
- SPATS2L: (cell type enhanced, 1143.5 nCPM)
- SPDEF: (cell type enhanced, 113.6 nCPM)
- SPINK14: (cell type enhanced, 1.8 nCPM)
- SPIRE2: (cell type enhanced, 142.3 nCPM)
- SPTSSB: (group enriched, 215.3 nCPM)
- SRMS: (cell type enhanced, 19.7 nCPM)
- SRXN1: (cell type enhanced, 7.5 nCPM)
- SSTR1: (cell type enhanced, 73.7 nCPM)
- ST6GALNAC1 (ST6 N-acetylgalactosaminide alpha-2,6-sialyltransferase 1): (cell type enhanced, 224.5 nCPM)
- STARD10: (group enriched, 226.3 nCPM)
- STS: (cell type enhanced, 244.3 nCPM)
- STYK1: (cell type enhanced, 113.8 nCPM)
- SUCLG2: (cell type enhanced, 1196.9 nCPM)
- SULT1B1: (cell type enhanced, 162.6 nCPM)
- SULT1C2: (group enriched, 934.3 nCPM)
- SYNJ2BP: (cell type enhanced, 3.5 nCPM)
- SYT13: (cell type enhanced, 81.3 nCPM)
- SYTL2: (cell type enhanced, 1989.1 nCPM)
- SYTL5: (cell type enhanced, 227.0 nCPM)
- TBC1D3D: (group enriched, 3.7 nCPM)
- TBCA: (cell type enhanced, 1775.0 nCPM)
- TCN1: (cell type enhanced, 744.3 nCPM)
- TFF1 (trefoil factor 1): (cell type enriched, 32436.2 nCPM)
- TFF2: (cell type enriched, 11062.6 nCPM)
- THAP10: (cell type enhanced, 46.0 nCPM)
- TLR4: (cell type enhanced, 1.0 nCPM)
- TMBIM4: (cell type enhanced, 392.5 nCPM)
- TMC4: (cell type enhanced, 60.1 nCPM)
- TMC5: (cell type enhanced, 483.3 nCPM)
- TMED6: (cell type enriched, 237.0 nCPM)
- TMEM141: (cell type enhanced, 208.6 nCPM)
- TMEM161B: (cell type enhanced, 203.3 nCPM)
- TMEM171: (cell type enhanced, 190.9 nCPM)
- TMEM229A: (cell type enhanced, 7.1 nCPM)
- TMEM86B: (cell type enhanced, 38.9 nCPM)
- TMEM92: (group enriched, 80.8 nCPM)
- TMEM97: (cell type enhanced, 280.7 nCPM)
- TMPRSS2: (cell type enhanced, 465.0 nCPM)
- TMPRSS3: (cell type enhanced, 39.4 nCPM)
- TNFSF12-TNFSF13: (cell type enhanced, 1.1 nCPM)
- TRIM15: (cell type enhanced, 2.9 nCPM)
- TRIM43: (cell type enhanced, 1.1 nCPM)
- TRIM48: (cell type enhanced, 1.1 nCPM)
- TRIM49C: (group enriched, 1.1 nCPM)
- TRIM50: (group enriched, 86.6 nCPM)
- TRIM73: (group enriched, 35.4 nCPM)
- TRIM74: (cell type enriched, 33.6 nCPM)
- TSPAN8: (cell type enhanced, 1387.8 nCPM)
- UGT2B15: (group enriched, 29.5 nCPM)
- UNC5CL: (cell type enhanced, 83.5 nCPM)
- UQCR10: (cell type enhanced, 2809.2 nCPM)
- UQCR11: (cell type enhanced, 2498.0 nCPM)
- UQCRB: (cell type enhanced, 4364.9 nCPM)
- UQCRC1 (ubiquinol-cytochrome c reductase core protein 1): (cell type enhanced, 601.1 nCPM)
- UQCRC2: (cell type enhanced, 351.8 nCPM)
- UQCRH: (cell type enhanced, 3254.7 nCPM)
- UQCRQ: (cell type enhanced, 8150.0 nCPM)
- VDAC1 (voltage dependent anion channel 1): (cell type enhanced, 1168.6 nCPM)
- VILL: (cell type enhanced, 431.5 nCPM)
- VKORC1: (cell type enhanced, 4.4 nCPM)
- VMAC: (group enriched, 5.5 nCPM)
- VPS33B: (cell type enhanced, 7.1 nCPM)
- VRK1: (cell type enhanced, 353.6 nCPM)
- VSIG1: (cell type enriched, 668.5 nCPM)
- VSIG2: (cell type enhanced, 1023.6 nCPM)
- VWA2 (von Willebrand factor A domain containing 2): (cell type enhanced, 73.6 nCPM)
- WDR3 (WD repeat domain 3): (cell type enhanced, 123.8 nCPM)
- XYLT2: (group enriched, 159.4 nCPM)
- ZNF174: (cell type enhanced, 7.1 nCPM)
- ZNF419: (cell type enhanced, 3.5 nCPM)
- ZNF468: (cell type enhanced, 1.8 nCPM)
- ZNF503: (cell type enhanced, 2.2 nCPM)
- ZNF548: (cell type enhanced, 1.1 nCPM)

Gene class: Elevated expression in Gastric glandular cells (cell type group)
